# ferric iron reductase activity

Organism: Rattus norvegicus
Source: Gene Ontology annotations
Aspect: molecular function
Evidence codes: IEA electronic annotation

Catalysis of the reaction: 2 Fe2+ + NADP+ + H+ = 2 Fe3+ + NADPH.

Genes annotated directly (2):
- Steap4 (STEAP4 metalloreductase): enables, IEA
- Steap3 (STEAP3 metalloreductase): enables, IEA

Further genes annotated to more specific terms (1):
- Steap2 (STEAP2 metalloreductase)

Identifier: GO:7770068
Synonyms: Fe3+ reductase activity; ferric reductase activity
Parent terms: is a oxidoreductase activity, acting on metal ions, NAD or NADP as acceptor
Child terms with annotated genes: ferric-chelate reductase activity (3)
